NFYB (nuclear transcription factor Y subunit beta)
Homo sapiens, ChEA3 tissue library, breast

Content: genes co-expressed with the factor in samples of this tissue

Co-expressed genes (300):
HMGB1, MOB4, ETFA, FUNDC1, HNRNPF, MTCH2, TSN, TRIM59, MRFAP1L1, PHTF2, PSMC6, CBX3, DCUN1D1, RPAP3, SET, DBF4, SNRPE, STAG3L4, MRPS14, HSBP1, TRAPPC6B, FKBP3, NCBP2, ATP5MG, UBE2N,
EBAG9, ATP5F1E, BARD1, SYNJ2BP-COX16, CHURC1, ZCRB1, PPP2R5E, FYTTD1, AAGAB, PSMC1, LSM3, RBM8A, GNPNAT1, PFDN4, CYRIB, SMIM15, EPM2AIP1, ZMAT2, NTAQ1, ATP5MJ, TMEM106C, ENSA, ZNG1B, ZC3H15, NUCKS1,
YEATS4, BRK1, PTPMT1, LSM5, TMEM18, REEP5, RAN, ACTR6, UBL3, DYNLT2B, ASNSD1, SLC35A1, MSX2, SNRPD3, EED, SKA2, JPT2, JTB, SCYL2, EIF2AK1, RUMY4, COXFA4, HDDC3, RPE, CHRNA5,
ATP6V1G1, HNRNPK, CALM1, NBN, TIMM9, SUMO1, ACP1, TRMT1L, RBM17, MED7, SENP1, TMEM183A, GON7, UBE2V2, GPR160, NEDD1, OPA1, NOL11, GGCT, RTF2, ERI2, MCEE, C1D, BAG5, ENY2,
ABT1, TFAM, GID8, ATMIN, SUMO2, RPL35A, GCSH, HMGN1, PRIM1, COX7A2L, CACYBP, VPS72, CETN3, NGDN, CCDC59, GPBP1, PPP1R2, ATAD2, GATC, ZHX1, SETD9, SNRPG, EAPP, FAM217B, CIAO2A,
ZWINT, AGGF1, SRP14, EEF1AKMT1, ARL5A, DNAJC19, MRPL30, TBC1D30, LYSET, MACIR, TMEM38B, SNRPF, SNX4, RMDN1, COX7C, PMPCB, DSTN, SNAPC5, ALKBH1, ADK, PAK2, TAF11, RPS14, CEP15, ATF1,
UQCRB, HNRNPC, COA5, RFC2, KGD4, POLR2K, DCP2, TTC32, DTD2, GTF2A1, EXOC6, OSGIN2, SRP54, GMCL1, ARFIP1, BCAS2, GCA, METTL18, FBXO45, VRK1, PDCD10, MYCBP, RFC3, SMARCE1, ARMC1,
C8orf76, ATP5PB, C11orf58, SCFD1, MND1, CENPU, ZNF823, FAM149B1, BTF3L4, MED4, PRMT9, OARD1, RPL41, TRAPPC2L, SRSF7, SUMO3, PIGX, BLOC1S2, CMC1, RAD23B, ATPAF1, MRPL47, ATP5MC3, RPA3, BRMS1L,
SOD1, UBR7, PPP2R5C, TRMT10A, HMGB1P5, ACTR10, C1orf56, DPY30, ZMYND11, PDS5B, CCZ1, RPP40, SNRPB2, PPA2, WWC3, AZIN1, HAT1, RBMX, EEF1AKMT2, TATDN1, TMEM126B, CASP7, CDK1, CENPN, RAB11A,
POMP, TMEM60, GPHRB, RSL24D1, PTGES3, MRPS18B, GMPS, TRA2B, UQCC6, DNAJC22, RAE1, ALG10, PRELID3B, MTREX, PPM1A, HLTF, TDG, NUFIP1, ANXA7, MDH2, ISCA2, NDUFB4, MIF4GD, CEP70, CCNE2,
RPS3, PLEKHF2, NUP37, CSTF1, TMPO, VPS29, CCZ1B, PCLAF, DHTKD1, RPS27A, SIKE1, MRPL33, NUDT21, RMI2, TRMT112, NUDT12, SELENOT, SRBD1, PAPOLA, PPP6C, MTHFD2, ZBTB26, RAB18, MORF4L1, DCAF13,
MRPS16, IFT88, UCHL5, ANAPC13, MRPS35, CENPH, PMS2P7, SHLD3, PSMA4, FECH, RNF14, ZNF252P, MATR3, CRNKL1, NSMCE2, BRI3BP, SCOC, AP1AR, TMEM135, PLS1, DUT, POC5, GSPT1, STYX, FTCDNL1
